snx1
Homo sapiens, Harmonizome dataset GeneRIF Biological Term Annotations

sorting nexin 1. This gene encodes a member of the sorting nexin family. Members of this family contain a phox (PX) domain, which is a phosphoinositide binding domain, and are involved in intracellular trafficking. This endosomal protein regulates the cell-surface expression of epidermal growth factor receptor. This protein also has a role in sorting protease-activated receptor-1 from early endosomes to lysosomes. This protein may form oligomeric complexes with family members. This gene results in three transcript variants encoding distinct isoforms. [provided by RefSeq, Jul 2008] (NCBI Entrez Gene Database, 6642)

Set type: biological term
Association: gene-biological term associations from literature-supported statements describing functions of genes
Measurement: association by literature curation

Genes (14):
- CDH1 (cadherin 1)
- DRD5 (dopamine receptor D5)
- EGFR (epidermal growth factor receptor)
- F2R (coagulation factor II thrombin receptor)
- IGF2R (insulin like growth factor 2 receptor)
- KALRN (kalirin RhoGEF kinase)
- P2RY1 (purinergic receptor P2Y1)
- SNX1 (sorting nexin 1)
- SNX2 (sorting nexin 2)
- SNX4 (sorting nexin 4)
- SNX8 (sorting nexin 8)
- VPS26A (VPS26 retromer complex component A)
- VPS29 (VPS29 retromer complex component)
- VPS35 (VPS35 retromer complex component)
